Organism: Homo sapiens
Source: Alliance of Genome Resources disease annotations
Evidence codes: IAGP association of genotype and phenotype; IEA electronic annotation; IMP mutant phenotype

Associated genes (3):
- XDH (xanthine dehydrogenase): implicated, IMP PMID:17697859
- HPRT1 (hypoxanthine phosphoribosyltransferase 1): implicated via orthology, IEA based on Hprt1 (Mmu) | implicated, IAGP PMID:24940672; IAGP PMID:20638392; IAGP
- APRT (adenine phosphoribosyltransferase): implicated via orthology, IEA based on Aprt (Dme)

Disease: Lesch-Nyhan syndrome
A purine-pyrimidine metabolic disorder characterized by mental retardation, spastic cerebral palsy, choreoathetosis, uric acid urinary stones, and self-destructive biting of fingers and lips that has material basis in mutation in the HPRT1 gene on chromosome Xq26.
Identifier: DOID:1919
Synonyms: choreoathetosis self mutilation hyperuricemia syndrome; choreoathetosis self mutilation syndrome; choreoathetosis self-mutilation syndromes; complete HGPRT deficiency disease; complete HPRT deficiencies; complete HPRT deficiency
Parent terms: is a X-linked recessive disease; is a syndrome; is a purine-pyrimidine metabolic disorder; is a Metabolic Brain Diseases, Inborn; is a X-Linked Intellectual Developmental Disorders
